Organism: Homo sapiens
Source: miEAA, miRWalk GO mature

microRNAs (24):
hsa-miR-1-3p, hsa-miR-489-3p, hsa-miR-103a-3p, hsa-miR-124-3p, hsa-miR-181a-5p, hsa-miR-122-5p, hsa-miR-34b-5p, hsa-miR-148b-3p, hsa-miR-26b-5p, hsa-miR-203a-3p, hsa-miR-182-5p, hsa-miR-339-5p, hsa-miR-193b-3p, hsa-miR-183-5p, hsa-miR-192-5p, hsa-miR-23a-3p, hsa-miR-130b-5p, hsa-miR-218-5p, hsa-miR-320a-3p, hsa-miR-215-5p, hsa-miR-155-5p, hsa-miR-128-3p, hsa-miR-199a-5p, hsa-miR-200b-3p

microRNA set: GO0046887 positive regulation of hormone secretion
